positive regulation of stem cell differentiation (GO:2000738)
Mus musculus, miEAA, GO Annotations indirect mature

microRNAs (27):
mmu-miR-214-3p, mmu-miR-15a-5p, mmu-miR-155-5p, mmu-miR-125a-5p, mmu-miR-125b-5p, mmu-miR-669c-3p, mmu-miR-467f, mmu-miR-205-5p, mmu-miR-466o-3p, mmu-miR-709, mmu-miR-362-3p, mmu-let-7b-5p, mmu-miR-1192, mmu-miR-669f-3p, mmu-miR-466f-3p, mmu-miR-329-3p, mmu-miR-377-3p, mmu-miR-466m-3p, mmu-miR-124-3p, mmu-miR-495-3p, mmu-miR-16-5p, mmu-miR-145a-5p, mmu-miR-466q, mmu-miR-9-5p, mmu-miR-143-3p,
mmu-miR-344-3p, mmu-miR-27a-3p
